Organism: Xenopus tropicalis
Source: Alliance of Genome Resources disease annotations
Evidence codes: IEA electronic annotation

Associated genes (9):
- atr (ATR serine/threonine kinase): implicated via orthology, IEA based on Atr (Mmu), MEC1 (Sce)
- atrip (ATR interacting protein): implicated via orthology, IEA based on Atrip (Mmu)
- cdk5rap2 (CDK5 regulatory subunit associated protein 2): implicated via orthology, IEA based on CDK5RAP2 (Hsa)
- cenpt (centromere protein T): implicated via orthology, IEA based on cenpt (Dre)
- cep295 (centrosomal protein 295): implicated via orthology, IEA based on CEP295 (Hsa)
- cep63 (centrosomal protein 63kDa): implicated via orthology, IEA based on Cep63 (Mmu)
- nin (ninein): implicated via orthology, IEA based on Nin (Dme)
- ninl (ninein like): implicated via orthology, IEA based on Nin (Dme)
- wdr4 (WD repeat domain 4): implicated via orthology, IEA based on TRM82 (Sce)

Further genes annotated to more specific terms (5):
- cep152 (centrosomal protein 152kDa)
- nsmce2 (NSE2 (MMS21) homolog, SMC5-SMC6 complex SUMO ligase)
- rbbp8 (retinoblastoma binding protein 8)
- tcp10l2 (t-complex 10 like 2)
- traip (TRAF interacting protein)

Disease: Seckel syndrome
A syndrome characterized by intrauterine growth retardation and postnatal dwarfism with microcephaly and intellectual disability.
Identifier: DOID:0050569
Synonyms: bird-headed dwarfism; Harper's syndrome; microcephalic primordial dwarfism; SCKL; Virchow-Seckel dwarfism
Parent terms: is a autosomal recessive disease; is a syndrome; is a Multiple Abnormalities
Child terms with annotated genes: Seckel syndrome 9 (1); Seckel syndrome 6 (1); Seckel syndrome 1 (1); Seckel syndrome 10 (1); Seckel syndrome 4 (1); Seckel syndrome 7 (1); Seckel syndrome 5 (1); Seckel syndrome 2 (1)
